retinitis pigmentosa 95
Homo sapiens, Alliance of Genome Resources disease annotations

A retinitis pigmentosa characterized by pale optic discs, attenuation of retinal vessels, and atrophy of the retinal pigment epithelium with bone-spicule pigmentation that has material basis in homozygous or compound heterozygous mutation in the RAX2 gene on chromosome 19p13.

Identifier: DOID:0061112
Synonyms: RP95
Parent terms: is a autosomal recessive disease; is a retinitis pigmentosa
Evidence codes: IAGP association of genotype and phenotype

Associated genes (1):
- RAX2 (retina and anterior neural fold homeobox 2): implicated, IAGP
